Bifunctional enzyme deficiency
Homo sapiens, Orphanet rare diseases and associated genes

A rare peroxisomal beta-oxidation disorder characterized by deficiency of peroxisomal D-bifunctional protein, type 1 being caused by deficiency of both dehydrogenase and hydratase activities of the enzyme, and types 2 and 3 by hydratase or dehydrogenase deficiency alone, while type 4 is due to compound heterozygous mutations affecting both units and represents a clinically milder phenotype. Types 1-3 are typically fatal in infancy. Patients present with early onset of generalized hypotonia, seizures, severe global developmental delay, craniofacial dysmorphism (large fontanel, high forehead, hypertelorism, epicanthal folds) and elevated plasma very long chain fatty acids. Variable features include hepatomegaly, polymicrogyria, and cerebral white matter abnormalities, among others.

Identifier: ORPHA:300
Parent terms: is a Peroxisomal beta-oxidation disorder; is a Neurometabolic disease

Associated genes (2):
- HSD17B4 (hydroxysteroid 17-beta dehydrogenase 4): disease-causing germline mutation(s), PMID:9915948 PMID:24553428 PMID:25967389
- EHHADH (enoyl-CoA hydratase and 3-hydroxyacyl CoA dehydrogenase): disease-causing germline mutation(s), PMID:9501266
